Organism: Homo sapiens
Source: Enrichr library BioPlex 2017
Set type: proteins that physically interact with the named protein or belong to its complex
Resource: http://bioplex.hms.harvard.edu/

Genes (12):
- AIMP1 (aminoacyl tRNA synthetase complex interacting multifunctional protein 1)
- EEF1E1 (eukaryotic translation elongation factor 1 epsilon 1)
- RARS1 (arginyl-tRNA synthetase 1)
- SDCBP (syndecan binding protein)
- DARS1 (aspartyl-tRNA synthetase 1)
- IARS1 (isoleucyl-tRNA synthetase 1)
- AIMP2 (aminoacyl tRNA synthetase complex interacting multifunctional protein 2)
- EPRS1 (glutamyl-prolyl-tRNA synthetase 1)
- PPM1A (protein phosphatase, Mg2+/Mn2+ dependent 1A)
- KARS1 (lysyl-tRNA synthetase 1)
- LARS1 (leucyl-tRNA synthetase 1)
- MARS1 (methionyl-tRNA synthetase 1)

Set: QARS
